Kinase: MAPK14 (mitogen-activated protein kinase 14)
Organism: Homo sapiens
Source: KEA3, HIPPIE library
Content: binding partners from HIPPIE

Interacting proteins (347):
CCND1, CEP164, EEF2, DUSP7, SHC1, FGR, FAU, GATA3, CSNK2A1, HSP90AA1, PPM1A, MAZ, FOXK1, KAT2B, MKNK1, JUP, PLA2G4A, NF2, PRSS3, RNF138, CDT1, NFKBIA, NEB, AIMP1, IQGAP1,
RPS4X, TLE5, PAK2, PI4K2B, HOXA10, MAPK13, ILKAP, HNRNPH3, GNAO1, HIVEP1, HOXA5, TRMT1L, KMT2C, AMMECR1L, GDF15, USP47, HPT, IKBKB, AKT1, DUSP22, ALB, PRSS1, USP11, PPARGC1A, RPL35,
PRKY, GRB2, ADSS2, GFAP, GLI2, STAB2, BMI1, F2R, PRKCD, JUNB, HOXB6, MAP2K7, CASP3, AAVS1, CAPZB, SMAD3, CENPC, MARS1, RPL29, ARRB1, CDC25A, NFKB1, PRDX1, DCAF1, SLC9A1,
PAK6, CD4, NKTR, SYK, PPIL2, PPM1G, ATM, KRT90P, JDP2, PRKG1, FLYWCH2, CCND2, DUSP10, RPL27, MEF2C, TCEAL1, RPL37A, SP1, TP53, GSTP1, RAB5A, EPHA2, ERF, LIPE, CDKN1A,
BCAR1, TPX2, TAB2, FOS, DUSP9, RPS6KA3, MYO19, GTSF1, GADD45A, PPM1D, H1-10, PTPN7, PTPN11, SH2D1A, MYH9, KAT2A, H1-3, AKR1A1, ATF2, MAFA, CASP8, PKN1, GMFB, DUS2, MEF2A,
ARHGAP9, ROBO1, MAPK1, ATF6, ACTA1, HSPD1, MAX, PAK1, BCL2, HTRA2, ABCC1, OXCT1, CARD9, RPS24, CAMKK2, NFATC3, MITF, RPLP2, WDR1, EEF1A1, OBSL1, MYC, HRNR, STK39, DUSP5,
NFIC, DUS3L, RPL23A, ETS1, MAP2K4, FGFR4, ACTL6A, GNA15, MBP, MAP2K3, MEF2D, RBSN, NRL, NEFH, RB1, CBL, LCOR, ZNF142, SHROOM3, RICTOR, HDGF, DUSP6, ATG9A, EPOR, MAP3K10,
STK11, HDAC1, HOXC10, BICD1, EIF4E, RPL22, TSC1, PLCB1, PAK3, HSPA8, DCD, CDK13, RPS11, ETV1, KRT8, CCDC97, SKP1, DCUN1D5, HSPA9, TFCP2, CIZ1, PML, PTPRR, MAP3K12, NUP153,
VIM, PDX1, CSNK1G2, NCF1, BCL2L1, NCOA3, RECQL4, BAZ1B, SPAG9, MYLK3, GPR156, CCDC14, MKNK2, MAP2K1, SRSF5, DUS4L, RPS23, S100A8, HNRNPU, SNAPIN, RIPK2, RPL27A, DSP, YY1AP1, RPL41,
ADRB2, MAPK14, SUB1, TRAF6, EPB42, ZFP36L1, CSNK2A2, MYEF2, SRF, SUMO2, CDK6, EP300, PICALM, TCF20, EPHB2, HSF4, CCDC6, NFATC1, JUND, ELK3, RPS29, RPS3, CUL7, TOLLIP, ARNT,
HOXB9, NME1, JAK1, ZNHIT1, EEF2K, PLEKHA7, GORASP2, MAPK8IP2, H1-2, MYF6, HNF4A, RPS19, RALB, BTRC, RPL23, HSPB1, MUC12, MYD88, KIF22, PLG, LATS2, MAP3K7, TRIM25, PPP4R3A, SQSTM1,
CDX2, TGFBR1, TAB1, EPS15, PHC2, CDC25B, HDAC3, STAT4, RPS13, H1-0, UBA52, MAPK3, COPS5, CCDC8, DDIT3, NEDD4, SMAD7, DUS1L, MOB3B, LRRC1, ATXN2L, LYZ, ESR1, JUN, S100A9,
RPL38, SLC12A2, SMARCD3, RHBDF1, CTNNB1, KRT18, RELA, RET, RPS3A, MAPK11, YES1, LIMK1, MAPKAPK5, RPL31, CNBP, HCK, EEA1, FLNA, FBXW8, RPL13, ARL13B, SRC, IRAK1, FUBP1, STAT1,
CDK4, SCN8A, CDC25C, NR4A1, PTPN5, FKBP8, RPL36A, RRP1B, ACTBL2, RPS14, TYMS, MAP2K6, EGFR, JAK3, MYL6, SRPK1, PLCB2, SPTBN1, CREB1, IGHA1, MAPK8, ELK1
